GO term: HULC complex
Species: Candida parapsilosis CDC317
Database: Gene Ontology annotations
Description: A ubiquitin ligase complex that contains two RING finger proteins, which have ubiquitin ligase activity, in addition to a protein with ubiquitin-conjugating enzyme activity; catalyzes the ubiquitination of histone H2B at lysine 119 (or the equivalent residue). In Schizosaccharomyces the subunits are Rhp6, Shf1, Brl2/Rfp1 and Brl1/Rfp2.
Identifier: GO:0033503
Parent terms: is a ubiquitin ligase complex; is a ubiquitin conjugating enzyme complex; part of chromatin
Aspect: cellular component
Evidence codes: IEA electronic annotation

Genes annotated directly (1):
- RAD6 (E2 ubiquitin-conjugating protein): part of, IEA
